Organism: Homo sapiens
Source: Enrichr library Rummagene transcription factors
Set type: gene sets mined from supplementary tables of open-access papers
Resource: https://rummagene.com/

Genes (1653):
RHBDF1 SOX3 PTPRU LMTK3 NACC2 WDR45 U2AF1 MEAK7 ESR1 POLI RALGPS1 XRCC5 ZNF710 TLE3 PLCD3 RABL2B CLEC2D CYP24A1 ANAPC7 SNX24 DDX18 NFAT5 LAMA3 FDPS GASK1B
MAL2 MYO18A NFIC TAOK3 SMIM5 ERAP1 HNRNPD PARD6B NAV2 MAPK8IP3 ATIC MAPT ASF1B BZW2 PCDH1 SUGP2 IFT43 CENPF MGP BUB3 ACOX1 PIK3R3 TNPO1 KRT13 CHST12
SAMD12 IPO5 PPFIBP2 RPRM ENPP1 BMP4 CGN PSMB2 ELOVL2 ADGRV1 FAM217B PLXNB1 VPS13D CILP2 TMEM135 CBLB MECOM MRPL38 SH3GLB2 NUP205 MAST4 INTS7 SLC44A1 ITGAV CELSR2
LMBR1 GTF2I FDFT1 SGPL1 BMP5 CLMN JUN OCLN PRSS23 CDH26 GPD2 PRC1 ACSF2 SLC12A2 CMSS1 KLF4 ADK POLQ PMEL WDR77 SIPA1L2 RUNX2 APBB2 GAB1 CHTF18
GDAP1 LETM1 METTL21A PPP1R2P1 ATF6B PLAT TIFA ID3 RAP1GAP2 SRPK1 RPL39L PPM1E NR3C1 CACNG4 FAM89B SLC11A2 PPM1J SERHL MUC3A GPR157 THSD4 VTCN1 PCMTD1 ADGRG6 MT1X
SH3GL1 UBE2H KLHDC2 CERK KIFC3 NUP93 LATS2 HSPA4 TMBIM1 RERG VPS41 PAXX FLOT1 NUMA1 PXN ST8SIA4 CAPN8 ANK3 SLC9A7 SLX9 LDLRAD4 PDSS1 OGFOD3 H2AC25 ZNRF1
MYOF CRELD2 E2F8 SEPTIN9 ETS2 MTUS1 USP18 ABLIM3 BAG3 ONECUT2 ABHD4 APOBEC3G TMPRSS2 CHEK2 NBEAL2 STC1 PTPRJ RBL2 IFT140 MCTS1 TLE1 PPFIA1 SUSD4 DAAM1 ANKRD40
CDYL SUV39H2 ATP2C2 FTO VIPR2 RAD23B ZNF277 GALNT4 LYSMD3 WDR75 CPT1A GLIS2 DAP3 PIK3IP1 RPS3 PPP1R2 SH3BP5 RNF207 RPL3 ALYREF TNRC18 DNAJB6 TIMP2 EFNA1 MED24
TACC1 FGFR2 ABCD1 NLGN2 SEMA3B CCDC68 SCCPDH RNF144B PCP4 MRPS7 PTPN12 H2AC8 SRM ADCY5 NDUFB6 TP53I11 SVIL STON1-GTF2A1L KCNJ3 ZNF488 PRKCH TENT4A TP53INP2 PREX1 ASAP1
NHSL1 GCLM SLC3A2 SCNN1A PSCA PRICKLE2 RAP2C FAM86B2 TNIK HNRNPR ALDH3B2 DCP2 ORAI3 HDAC5 ADAMTSL5 NECAB1 MYB ALDH3B1 RACGAP1 MUC20 ALG8 CERS4 HIF1A HOMER2 SSR3
WWOX PCSK6 TST KRT8 WASL SASH1 MYBL1 CAMTA1 TPM3 WWC1 DMRTA1 VAMP5 GPR160 FBXL18 ACAD9 CSRP1 RCL1 BARX2 H6PD PGR NECTIN4 EPPK1 UFD1 CDH1 PLEKHA2
S100A16 TPD52L1 CALB2 AKAP1 ZFPM1 SETSIP TUBA1C BARD1 FAM110C FKBP1A PGM2L1 GDI2 SLC16A7 COBL SLC1A4 FLNB IDH3A ADIPOR2 ALAD IRF2BPL GJB3 MRPL39 EXT1 TNFRSF11B XPOT
ARL15 PIK3R2 BTG2 TMED2 EEF2KMT UBE2G2 CDH3 ARL3 BRIP1 HMGB1 RRP1 TMED8 MRTFA ACSS3 TACSTD2 ANXA9 RWDD2A LPIN3 TGFA AREG NT5DC3 MYO19 SYNPO NCOA7 BAZ2A
SNX5 CHST15 AGFG1 AMD1 LAMB2 FBRS GRIK3 ZNF367 CDK5RAP2 CDCA7 ECE1 COL9A2 HEG1 DSP ZNF703 PSMA3 TARS1 JUNB PLEKHF2 PHLDA1 SLC38A1 ERN1 CHSY1 NDRG4 SERPINA5
RAP1A CPEB4 MSX2 STAP2 TXNDC5 RRS1 CHPT1 SEMA3E TSPYL2 ABCA12 SELENOI CAV1 BAMBI CEP43 SLC2A10 TTYH3 UBA5 F2RL1 EPAS1 E2F6 NBR1 HMGN1 HNRNPL REEP3 TMC6
PPP1R14B ZNG1C PGAM4 RECQL4 RAI14 GHR DHX9 SLC12A7 ST6GALNAC4 H1-10 PTBP1 PLLP KRT15 MOAP1 HES1 NCOA2 RCC1L SPINT2 TMEM123 BCL2L12 DDX10 CYTH2 TMEM127 MUC5B RGS6
PTPRK POLA1 POMT2 PBX3 HEBP1 TMTC2 EBF4 HECTD4 AHRR CAPN13 FOSL2 ALS2CL SPDEF TIMP3 DDX55 NIBAN2 KRT18 SULF1 ERO1A CREB3L2 ARPIN DMKN LRIG1 MGAT5 IFITM10
SULF2 BCAS2 H2BC11 RARA RBPMS SIAH2 SERHL2 GRAMD1A SPC24 PTDSS1 VPS13B FYCO1 AIDA NCOA1 UHRF1 TUFT1 BCL2L1 HIPK2 TLN1 TMED10 DHX40 GRAMD4 TOM1L2 ITGB6 RAPGEFL1
FHL2 RHBG DDX47 ERBB4 APOD DSCAM TEAD3 GAB4 MREG MUC3B USP10 HID1 FGD3 APLP2 TSFM PPIF CDV3 UACA CDC7 TMEM63A ZFHX3 ZNG1A NECTIN3 MYO6 P4HA1
ACSL3 NAA15 IER2 MAP3K14 PSMC4 BLVRA LDOC1 ZNF185 MKRN4P MLPH ISG20 JUND SPRING1 PPA2 SERINC5 DOK7 CACYBP CHST10 SECISBP2L RNF43 SIMC1 RBBP8 CCDC47 PLXND1 TSC22D3
APPBP2 SLC7A5 PPP1R2B TLE2 RAI1 AIF1L NOL10 NTN4 NPNT NDRG1 MIDN TGFBR2 NOA1 CLTB BOD1L1 ATRIP FZD2 NLN INPP5J JARID2 CIPC TRAFD1 METAP2 ZNF362 WNT2B
NUDT16 SPTBN1 DPY19L1 FAM107B IGFBP5 CTNND2 LONRF2 SLC29A3 SEMA3C TCOF1 FAM161B SNX29 SIN3B SET TMEM150A GADD45B NTAQ1 MLYCD LYN ELOVL6 CRACDL DNTTIP2 SH2D4A DPAGT1 CANT1
SH3BGRL ZBTB37 CUEDC1 SLC12A4 AK2 PAK2 LMX1B PRDX1 SERINC1 MND1 MTHFD1L PARP9 JAG1 TTI1 MYBL2 LIPH TSKU MICOS10 TMEM45B TTC9 WNT7B NOMO3 EGR3 SLC25A30 KLHL5
MB SBK1 RHPN1 FAM171B XTBD1 EVL TOP2B PLXNB2 HSPA12A TIMM17A EIF5 CHST8 SH3YL1 CEP128 SYT8 SERPINA3 SORBS3 MEF2D DTL EMC8 CMYA5 TXN MAB21L4 XRCC2 FOXN3
TMEM237 UBR7 MRPS5 THOC3 POC1B ELAPOR1 VASN DLGAP5 SEMA5A DMXL2 RRM2 RMI2 FMN1 PGP LIMA1 CHN1 ZNF444 ZBTB22 NTN1 TIPARP CYFIP2 ANP32E MAN1C1 AKAP9 ISOC1
ZNFX1 GPR68 CEMIP2 POP1 AP1B1 RNF19A ZNRF2 PSMD3 ERMP1 FOXI1 CRAMP1 SYTL2 PRDX6 PGAM1 ICOSLG DLG5 FADS1 POLR3A RAP1GAP TP53INP1 PTK2B GAL PWWP2B POLE2 SUMF1
MCM3AP RRP12 HR DRD1 CRIM1 DEPDC1 ACTN1 RHEB MTIF2 CCDC18 LYRM9 CAP2 SDK2 SAE1 MRPL42 FHOD1 SCD CCDC74A NCAPH RUVBL1 APP RGS12 FOXP4 AMZ1 CKS2
DDR1 TSPAN15 IGF1R LARP1 DPYD BTBD9 LRRFIP2 BCAM BOLA2B RHOBTB3 LHFPL2 ELF3 MAP3K2 TRIM16L PHACTR2 LMCD1 LCOR CACNG6 TUBG1 FHL1 SIDT2 CCDC124 SAMD11 VOPP1 TRIQK
GABBR2 LRP5 JAK1 SYNE2 ACKR3 AMMECR1 AFAP1L2 SYBU UBQLN1 CDK19 EPS15L1 PRELID1 CEP97 DDIT4 FUT9 LRATD2 SLC16A1 CEP85 TMSB4X PFN2 MEGF6 OBSL1 PIGU MRPS25 SLC26A11
ZDHHC7 PLEKHM1 PSD3 SFXN4 VAV2 PRELID3B BMPR2 TATDN2 GINS4 LARP1B EIF4A2 HSD17B12 WBP1 ABCC3 ARHGAP35 SLIT2 TRIM24 XBP1 ZNRF3 ABCC5 AHNAK GREB1 GPRIN1 MBP ABR
DEPTOR SEC23B CYP26B1 ATP6V0A4 MTFP1 ENC1 SOCS3 SLC35D2 RERE TOP2A APOBEC3B KCNE4 CAPN1 ENDOD1 SCUBE2 VMP1 PBXIP1 PGM5 GINS3 H2AC4 FREM2 GTPBP4 PCDH7 LAMA5 DBF4
MAU2 BAK1 NQO1 BRD3 PSAP HMMR DKK1 SEMA3F CCDC88C CYP1A1 PFKFB3 AP3S1 PTPRF IRX3 MALL STK26 IKZF2 UGDH ERBB2 TNS4 CNST LSM3 TUBB2A HEY2 SH3RF2
TCF7L1 EPHA4 CD9 TECPR1 MRPL48 EPN3 ARHGAP12 UGCG CSRNP1 CHCHD3 AFF4 PXDN CKS1B RBM28 MGAT4A PTPN14 MARCKS PLCB1 SH3BGRL2 BICRA PDZK1 STC2 ZFP36L1 ARFGEF3 KPNA2
IQSEC2 CTR9 NDUFAF3 HDAC7 KIF13B DUSP1 RGL2 A4GALT FOXK2 SLC35C1 TRAK1 GRM4 HNRNPF TGIF2 TTL NIPA2 SLC39A6 SLC4A10 ELP6 MRPS11 C1QTNF6 ALDOA PRKD2 NHERF1 CLU
ZNF217 CCNG2 TRIM16 RRP8 NRIP1 ALDH1A3 NOMO2 NT5E SEMA4C MAGI1 ESYT2 SYTL5 NOL6 LIN7A PCSK2 HOXC13 POLR3K CLIP1 MACROD2 YWHAE CXXC5 MKRN1 NOTCH3 PRPF19 STK32C
HSPG2 KAT2B EPHA10 CCND1 MAT2A DNAH14 SIGMAR1 UTP15 CRABP2 TPM1 RAD54L HUNK NCKAP5L ARNT2 EZR LMNB1 NHERF2 HSP90AA4P APOBEC3D CTNND1 PRRT3 TCF7L2 PLXNA4 RBBP8NL ARID4A
MXD1 NPM1 PPP1R37 WDR5 KCNK6 DYM IDH1 BRCA1 MPST KCTD17 LRRC1 BCL2 PSMD1 PMM2 TBCD BMF SMIM12 FBLIM1 HNRNPDL EPS8L2 ECE2 BCAR3 SYNJ2 CARD19 NATD1
PNN CLUH ODC1 SMARCA2 CISH VPS37C TMEM64 PMP22 BACE1 DNMT3A PCLAF SKIL ARHGEF37 EEIG1 TPBG PLOD2 PRIM2 DHCR7 TBCA TMEM63B RHOC HSPE1 GULP1 OAZ1 SLC9A1
PUS1 VIRMA MRPS27 COTL1 MED13L ELOVL7 CTSD GNL1 CDK6 MYH9 BCAS1 TRAM2 SFMBT2 TRIM62 ANGPTL4 EIF2S3 FBP1 COA7 TBC1D2 RPL39 COL12A1 COBLL1 DHX34 PIP4K2A HES6
TEP1 GAB2 FEZ2 SLBP SLC27A2 LRBA OTULINL MANEA MATN2 MLLT6 RABEP1 SHROOM3 SRSF2 SAMD4A SLC43A2 MARVELD1 RBM24 TTC7A MRPL15 FOXC1 MORF4L1 COPS9 SGK1 UGT1A6 CNP
NOMO1 FKBP4 SLC25A5 DYNC2I1 CDCA4 HELZ SRSF10 ATP2B4 JUP SPTSSA IL1R1 NARS2 NTSR1 INPP4A KIF5C TM4SF1 PIK3C2B ABAT UBE2QL1 BOD1 ECH1 ABHD2 ELF1 VXN TGFBI
FCHO2 SGSM2 DGKZ ZNF623 NOS1AP FCMR BCL9L APOBEC3H NXNL2 KIAA0586 CCDC74B CYTH1 PITPNC1 GATA2 AQP3 POLD3 ST3GAL4 CREBRF SNX33 NEDD9 STON1 CEBPG PCMTD2 ACHE NEIL2
NSDHL MRPL16 RB1CC1 RECQL5 PFN1 PRKCZ NFKBIA ADORA1 CCNYL1 RAB27B PDCD4 ENTREP1 RAB20 EXOC6B BOLA3 LPCAT1 ZNG1F EIF3CL CENPN TRERF1 HSP90AA1 SYDE2 APOBEC3F DYRK2 TAGLN2
NPAS3 ATP2B1 TMEM164 FN1 ACLY TBC1D9 SALL4 RND1 ROBO1 TFAP4 SLC7A11 ADD1 PPRC1 SLC19A2 SPOCK1 TTC39A BIRC5 PLEKHB1 TXNRD1 EFHD1 AXIN1 SLC22A23 ZBTB46 EPHB4 TCP11L2
TIAM1 PRKCD CALM2 MAD2L1 RNF223 ST3GAL1 PAWR TOPBP1 MZT2B SFXN3 SLC39A14 RALGDS DAXX SMTNL2 PDLIM1 SYTL4 KLF10 CEP135 PACSIN1 ETF1 ZNF704 LYPD3 S1PR3 CEBPB SLC25A10
PTMS NR2F2 LOXL2 SNX10 AUTS2 FAXDC2 EPHB3 NMRK1 SCFD1 CEP57L1 HSPBP1 C8orf44-SGK3 STK24 MASTL CD24 KDM6B RFTN1 ENO1 DSN1 GTF3C6 SELENBP1 MT2A TNS3 INSR SF3B3
CLDN9 ASS1 RUNX1 RABL2A ABLIM1 ABCA2 PPP1CC ATP1B1 KCNK5 DHRS2 ADAMTS19 FAM86B1 HDHD5 OVOL2 ITPK1 PPL FTSJ3 SNX29P2 PATJ TLN2 TET2 TOMM5 ETV3 MCM5 GAA
HK2 RASEF MAN2A1 LDLRAD3 EIF3B MIGA1 SMAD3 POC1B-GALNT4 FAM174B OXTR HSPB1 CLIP4 CTSH DOP1B MZT2A CAB39L SLC1A5 PLAC1 CENPP TIMELESS PLPP3 MAML2 ANO6 IL1RAP KRT86
SPIRE2 GIPC1 SOX4 DRAM1 LUZP2 NUDT19 ITGA3 PTP4A2 MPP7 HSD17B7 NCOA3 TGIF1 DDI2 ARHGAP8 ZMIZ1 SHISA9 DTX3L HDGF DOCK1 IL4R MAMLD1 GRHL1 TNFAIP1 DNASE1 SUCO
GAPDH CALCR MKI67 COPS8 RAB30 SLC4A2 ACTN4 TP73 TNS2 CITED2 TRA2B RALY ASPH SMS CYC1 RSBN1 HIGD1A FOXA1 POLR1G MCM4 ABTB3 BCAS3 E2F2 COL18A1 TRPS1
CXCR5 RIPK4 BBC3 IFFO2 TNPO2 SERPINB1 ID1 MICA SND1 N4BP3 CABLES1 MANEAL MRPS23 SYNPO2 HIVEP2 SLC35E1 TJP2 TFRC MYO1B RAB3D L1CAM EIF4B CALM1 PRKDC TRIP13
TMPRSS3 TRIM29 ID2 METRNL RNF213 BIK SMAD6 RAPGEF1 TMA16 ZBTB42 HMCN1 ARHGAP36 SLC31A2 ATG2A INSIG1 SCARB1 FHIP2A B3GALNT1 RHOBTB2 RFC1 PKD2 MACROH2A1 MICAL2 LDLR IGF2R
TMEM150C CDKL5 PFKP BRWD1 LASP1 SCIN P4HA2 PTGES FSTL4 CLSPN SLC27A4 PTPRS OSBPL7 SACK1B COX6C GP1BB HACD2 ADAM9 BSDC1 CA12 EFEMP1 VDAC1 OSTF1 DENND11 TTC39B
ARHGEF16 MIDEAS KYNU CCN5 FAM234B WWP1 MACC1 NEDD4L PKP2 EEF1E1 PRKAR1B TMEM38B HSPA5 DGKD SSBP3 LFNG SEH1L TFAM MCEE MISP BMS1 LRRC56 HSPA8 LAPTM4A ZWINT
CDC123 MBTPS1 YPEL2 UBA2 TNFRSF12A SLC38A12 CHAF1B PPFIA4 SERPINA1 NIFK DPP9 LY6E CTDSP2 RNF114 MTFR1L BCKDHB ADAT2 CCNYL2 HYCC1 CDH11 ABCG1 EIF3C RTN3 MAPK1IP1L PACS1
EML2 USP31 UBQLN4 RPA3 PTGES3 GINS2 SREBF1 SEMA6C PLEC MAST2 UTRN MARK2 RPS6KA5 TFF3 FKBP1C SMOX SSR1 FUNDC2 RET BDKRB2 CSGALNACT1 KRT80 DOCK8 CAMK1D SLC25A1
DLAT NKAIN1 GFRA1 KIAA1549 FOS SPATA20 IPO11 SYNJ2BP MAPK6 ACSS1 SYT7 MAGI3 TFPI NAA50 LAPTM4B IGFBP4 NCAPD3 CARD10 ATP8A1 RAB31 AFAP1 KIF11 EEF1G UBE2V2 TGFB2
PIM1 ARHGAP5 MEGF9 MTRR SEPTIN5 EIF4H PPP2R2A CORO2A SLC44A2 CTSB SLC25A29 CRISPLD2 INHA RDH11 RAB5B SF1 RARG KITLG FNBP1L ZNF251 NUP210 CSTA GALNT10 EIF2S3B SGK3
TSC22D1 CLDN4 CCSER1 PLEKHH2 NCOR2 EPS8 MYL6 MME NUDCD1 ADRM1 ZNG1B MTCL1 PPT1 GDF1 CD81 CADM1 APC FAM53B HDAC11 HMCES OLA1 ZKSCAN1 ACOX3 CLDN3 DIAPH3
TSPAN1 AGR3 NINJ1 PPP1R3C GPR137B DUSP5 PNPLA7 ASB13 AHR NXT1 OSGIN1 CA8 STK10 MICB PTP4A1 ATP5PB IRX5 ARHGAP26 MRPL14 CHD3 SLC10A3 MTHFD2 ADRA2C YEATS4 EPS8L1
ITPR2 DNMT1 KIF20B ADCY3 NDUFS8 ATOSA LMNB2 RPL32 NUAK2 STAT3 GATA3 GMDS PKM USP41P MAML1 TBX3 PRPS1 SCNN1G SLC22A5 STMN1 NOTCH2 LTBP3 UBE2I ENTPD5 BOLA2
TMEM120B EMP2 TAB3 GRB7 SHANK2 DYNLT3 PMEPA1 NDST1 MBNL2 QSOX2 PDZK1P1 PAPSS2 ARHGEF39 RXRA GINS1 DDAH1 SLC29A1 BPTF NHSL3 FAM20C SOCS2 PKIB ULK1 PIEZO1 FAM110B
SCNN1B TMEM97 PGPEP1 ZBTB10 ADCY9 HSPB8 NCAM2 BMP7 MYLIP SGCG PLEKHA7 ARL8A GDF15 RAB11FIP4 ARMCX6 RASSF8 MEAF6 ZNG1E MRPL36 KSR1 TSTD1 RBX1 MMP15 BCAR1 PTK6
INHBB PELP1 C5AR2 FRK JPT1 OSR2 CITED4 DYNLL1 COMT CDKN1A CCDC117 HOMER3 SH3BP4 TOM1 PNPLA6 ST7 CAPN5 PRAG1 ARMCX3 ARMC6 NCS1 SKA1 FZD4 CNTROB TEX2
DDX39A GPC4 MAPKAP1 POLR1A ARID5B PUF60 LAMC2 NHS BTG1 PDIA6 UBP1 ADAM10 RHOD ADCY6 KPNB1 RPL14 UPK3BL1 UBE2K FRMD6 RPF2 TFAP2C ABHD11 UBAP2 NRBP1 RTN4
NT5C2 THOP1 GDPD3 RAB15 ATP8B2 PSD4 CCNYL3 PROM2 ATP9A ATP2A3 ARB2A ICMT HYPK MATK KNTC1 AGR2 RIPOR1 BOD1L2 FKBP5 WFS1 CDYL2 SEC14L2 TENT5C RIN2 TUBA1B
ADCY1 IER5L CRKL

Gene list: PMC10274745-media-4.xlsx-S3B-Table S3 Reanalysis Of Publicly Available Data To Identify AR And ER Direct Target Genes Related To Figure 1 AR
Study: PMC10274745
